microRNA set: PMPCB
Species: Homo sapiens
Database: miEAA, miRTarBase mature

microRNAs (1):
hsa-miR-218-5p
